# genitalia morphogenesis

Organism: Mus musculus
Source: miEAA, miRPathDB GO Biological process mature

microRNAs (2):
mmu-miR-503-5p, mmu-miR-664-3p
